synaptic vesicle transport (GO:0048489)
Homo sapiens, miEAA, GO Annotations indirect mature

microRNAs (224):
hsa-miR-4486, hsa-miR-7161-5p, hsa-miR-603, hsa-miR-3121-3p, hsa-miR-7852-3p, hsa-miR-21-5p, hsa-miR-646, hsa-miR-3150b-3p, hsa-miR-1825, hsa-miR-6081, hsa-miR-6778-3p, hsa-miR-148a-3p, hsa-miR-130b-3p, hsa-miR-17-5p, hsa-miR-1293, hsa-miR-497-5p, hsa-miR-3675-3p, hsa-miR-4726-3p, hsa-miR-215-5p, hsa-miR-6766-5p, hsa-miR-32-5p, hsa-miR-508-5p, hsa-miR-92a-3p, hsa-miR-4761-3p, hsa-miR-548s,
hsa-miR-15b-3p, hsa-miR-873-5p, hsa-miR-26b-5p, hsa-miR-655-3p, hsa-miR-766-3p, hsa-miR-4255, hsa-miR-16-5p, hsa-miR-6741-3p, hsa-miR-548av-3p, hsa-miR-30e-5p, hsa-miR-130a-3p, hsa-miR-301a-3p, hsa-miR-6771-3p, hsa-miR-142-3p, hsa-miR-193b-5p, hsa-miR-4432, hsa-miR-186-5p, hsa-miR-6855-5p, hsa-miR-3945, hsa-miR-4722-5p, hsa-miR-103a-3p, hsa-miR-4696, hsa-miR-30d-5p, hsa-miR-4253, hsa-miR-3617-5p,
hsa-miR-450a-1-3p, hsa-miR-6849-3p, hsa-miR-4793-3p, hsa-miR-454-3p, hsa-miR-6828-5p, hsa-miR-128-3p, hsa-miR-6888-3p, hsa-miR-218-5p, hsa-miR-6868-3p, hsa-miR-6809-5p, hsa-miR-513c-3p, hsa-miR-34b-3p, hsa-miR-6895-5p, hsa-miR-5197-3p, hsa-miR-6780a-3p, hsa-miR-3606-3p, hsa-miR-1304-3p, hsa-miR-1307-3p, hsa-miR-203a-3p, hsa-miR-3170, hsa-miR-3666, hsa-miR-4512, hsa-miR-6890-5p, hsa-miR-31-5p, hsa-miR-192-5p,
hsa-miR-6890-3p, hsa-miR-6859-5p, hsa-miR-129-5p, hsa-miR-3672, hsa-miR-4524b-5p, hsa-miR-711, hsa-miR-5196-5p, hsa-miR-411-5p, hsa-miR-513a-3p, hsa-miR-4676-5p, hsa-miR-6862-5p, hsa-miR-922, hsa-miR-19b-3p, hsa-miR-4496, hsa-miR-6756-5p, hsa-miR-7703, hsa-miR-3147, hsa-miR-8485, hsa-miR-582-5p, hsa-miR-4436b-3p, hsa-miR-8071, hsa-miR-4632-5p, hsa-miR-4257, hsa-miR-6165, hsa-miR-6832-5p,
hsa-miR-548az-5p, hsa-miR-4789-3p, hsa-miR-6864-3p, hsa-miR-301b-3p, hsa-miR-134-5p, hsa-miR-575, hsa-miR-363-5p, hsa-miR-503-5p, hsa-miR-2054, hsa-miR-2276-3p, hsa-miR-4325, hsa-miR-4282, hsa-miR-939-5p, hsa-miR-30b-5p, hsa-miR-148b-3p, hsa-miR-2053, hsa-miR-6748-5p, hsa-miR-6840-3p, hsa-miR-4796-3p, hsa-miR-1343-5p, hsa-miR-4295, hsa-miR-633, hsa-miR-6124, hsa-miR-4279, hsa-miR-25-3p,
hsa-miR-615-3p, hsa-miR-4483, hsa-miR-363-3p, hsa-miR-4524a-5p, hsa-miR-6764-5p, hsa-miR-329-3p, hsa-miR-466, hsa-miR-1-3p, hsa-miR-4708-3p, hsa-miR-5684, hsa-miR-7977, hsa-miR-4485-5p, hsa-miR-362-3p, hsa-miR-4724-3p, hsa-miR-4289, hsa-miR-367-3p, hsa-miR-3914, hsa-miR-155-5p, hsa-miR-3667-3p, hsa-miR-485-5p, hsa-miR-6745, hsa-miR-7843-5p, hsa-miR-892a, hsa-miR-30a-5p, hsa-miR-216b-3p,
hsa-miR-32-3p, hsa-miR-374c-5p, hsa-miR-5007-5p, hsa-miR-15a-5p, hsa-miR-4524a-3p, hsa-miR-124-3p, hsa-miR-4284, hsa-miR-122-3p, hsa-miR-376a-3p, hsa-miR-765, hsa-miR-222-3p, hsa-miR-1915-3p, hsa-miR-4425, hsa-miR-22-3p, hsa-miR-93-5p, hsa-miR-29a-5p, hsa-miR-6894-5p, hsa-miR-4638-5p, hsa-miR-95-5p, hsa-miR-106b-5p, hsa-miR-3926, hsa-miR-6875-5p, hsa-miR-6073, hsa-miR-4649-5p, hsa-miR-939-3p,
hsa-miR-548t-5p, hsa-miR-3190-5p, hsa-miR-3120-5p, hsa-miR-1265, hsa-miR-6501-3p, hsa-miR-10a-5p, hsa-miR-3125, hsa-miR-3916, hsa-miR-610, hsa-miR-451b, hsa-miR-4672, hsa-miR-30c-5p, hsa-miR-34a-5p, hsa-miR-183-5p, hsa-miR-4747-5p, hsa-miR-140-3p, hsa-miR-3941, hsa-miR-4520-3p, hsa-miR-6720-5p, hsa-miR-3138, hsa-miR-6512-3p, hsa-miR-548u, hsa-miR-6879-5p, hsa-miR-1296-5p, hsa-miR-8055,
hsa-miR-1281, hsa-miR-152-3p, hsa-miR-582-3p, hsa-miR-382-5p, hsa-miR-3605-5p, hsa-miR-661, hsa-miR-665, hsa-miR-6735-5p, hsa-miR-6729-5p, hsa-miR-4797-5p, hsa-miR-424-5p, hsa-miR-15b-5p, hsa-miR-1228-3p, hsa-miR-520f-5p, hsa-miR-153-5p, hsa-miR-641, hsa-miR-7160-3p, hsa-miR-92b-3p, hsa-miR-195-5p, hsa-miR-6838-5p, hsa-miR-7-5p, hsa-miR-548g-3p, hsa-miR-328-3p, hsa-miR-4784
